decreased circulating fructosamine level
Mus musculus, Mouse Genome Informatics, Mammalian Phenotype annotations of single-gene genotypes

decrease in the concentration in the blood of total non enzymatic glycated proteins in the blood

Identifier: MP:0010088
Synonyms: decreased circulating glycated serum protein level; decreased circulating GSP level; reduced circulating fructosamine level; reduced circulating glycated serum protein level; reduced circulating GSP level
Parent terms: is a abnormal circulating fructosamine level

Genes whose perturbation gives this phenotype (86):
- 4933402N03Rik (RIKEN cDNA 4933402N03 gene): 4933402N03Rik<tm2a(KOMP)Wtsi>/4933402N03Rik<tm2a(KOMP)Wtsi>
- Actl10 (actin-like 10): Actl10<tm1a(EUCOMM)Wtsi>/Actl10<tm1a(EUCOMM)Wtsi>
- Aff3 (AF4/FMR2 family, member 3): Aff3<tm1a(EUCOMM)Wtsi>/Aff3<tm1a(EUCOMM)Wtsi>
- Akap9 (A kinase anchor protein 9): Akap9<tm1a(KOMP)Wtsi>/Akap9<+>
- Amfr (autocrine motility factor receptor): Amfr<tm1a(KOMP)Wtsi>/Amfr<tm1a(KOMP)Wtsi>
- Ampd2 (adenosine monophosphate deaminase 2): Ampd2<tm1b(EUCOMM)Hmgu>/Ampd2<tm1b(EUCOMM)Hmgu>
- Ap2a2 (adaptor-related protein complex 2, alpha 2 subunit): Ap2a2<tm1b(EUCOMM)Wtsi>/Ap2a2<tm1b(EUCOMM)Wtsi>
- Ap3s2 (adaptor-related protein complex 3, sigma 2 subunit): Ap3s2<tm1b(EUCOMM)Hmgu>/Ap3s2<tm1b(EUCOMM)Hmgu>
- Arhgap17 (Rho GTPase activating protein 17): Arhgap17<tm1b(EUCOMM)Wtsi>/Arhgap17<tm1b(EUCOMM)Wtsi>
- Arhgap30 (Rho GTPase activating protein 30): Arhgap30<tm1a(EUCOMM)Wtsi>/Arhgap30<tm1a(EUCOMM)Wtsi>
- Armc2 (armadillo repeat containing 2): Armc2<tm1b(EUCOMM)Hmgu>/Armc2<+>
- Arpc1b (actin related protein 2/3 complex, subunit 1B): Arpc1b<tm1a(EUCOMM)Wtsi>/Arpc1b<tm1a(EUCOMM)Wtsi>
- Arpc4 (actin related protein 2/3 complex, subunit 4): Arpc4<tm1a(EUCOMM)Wtsi>/Arpc4<+>
- Atxn3 (ataxin 3): Atxn3<tm1a(KOMP)Wtsi>/Atxn3<tm1a(KOMP)Wtsi>
- Cbr2 (carbonyl reductase 2): Cbr2<tm1b(EUCOMM)Hmgu>/Cbr2<tm1b(EUCOMM)Hmgu>
- Ccdc122 (coiled-coil domain containing 122): Ccdc122<tm1a(KOMP)Wtsi>/Ccdc122<tm1a(KOMP)Wtsi>
- Ccdc127 (coiled-coil domain containing 127): Ccdc127<tm1b(EUCOMM)Wtsi>/Ccdc127<tm1b(EUCOMM)Wtsi>
- Ceacam3 (CEA cell adhesion molecule 3): Ceacam3<em1(IMPC)Wtsi>/Ceacam3<em1(IMPC)Wtsi>
- Clpp (caseinolytic mitochondrial matrix peptidase proteolytic subunit): Clpp<tm1a(EUCOMM)Wtsi>/Clpp<tm1a(EUCOMM)Wtsi>
- Col4a2 (collagen, type IV, alpha 2): Col4a2<em1(IMPC)Wtsi>/Col4a2<+>
- Col4a5 (collagen, type IV, alpha 5): Col4a5<tm1b(EUCOMM)Wtsi>/Y; Col4a5<tm1b(EUCOMM)Wtsi>/Col4a5<tm1b(EUCOMM)Wtsi>
- Commd9 (COMM domain containing 9): Commd9<tm1b(KOMP)Wtsi>/Commd9<+>
- Comt (catechol-O-methyltransferase): Comt<tm1b(EUCOMM)Wtsi>/Comt<tm1b(EUCOMM)Wtsi>
- Csnk1g3 (casein kinase 1, gamma 3): Csnk1g3<tm1a(EUCOMM)Wtsi>/Csnk1g3<tm1a(EUCOMM)Wtsi>
- Cxcr2 (C-X-C motif chemokine receptor 2): Cxcr2<tm1a(EUCOMM)Wtsi>/Cxcr2<tm1a(EUCOMM)Wtsi>
- Dbn1 (drebrin 1): Dbn1<tm1a(KOMP)Wtsi>/Dbn1<tm1a(KOMP)Wtsi>
- Dcbld2 (discoidin, CUB and LCCL domain containing 2): Dcbld2<tm1a(KOMP)Wtsi>/Dcbld2<tm1a(KOMP)Wtsi>
- Dynll1 (dynein light chain LC8-type 1): Dynll1<tm1(KOMP)Wtsi>/Dynll1<+>
- Elk4 (ETS transcription factor ELK4): Elk4<tm1a(EUCOMM)Wtsi>/Elk4<tm1a(EUCOMM)Wtsi>
- Eps8l2 (EPS8-like 2): Eps8l2<tm1b(EUCOMM)Wtsi>/Eps8l2<tm1b(EUCOMM)Wtsi>
- Fbxo7 (F-box protein 7): Fbxo7<tm1a(EUCOMM)Wtsi>/Fbxo7<tm1a(EUCOMM)Wtsi>
- Fcho2 (FCH domain only 2): Fcho2<tm1b(EUCOMM)Hmgu>/Fcho2<+>
- Galnt18 (polypeptide N-acetylgalactosaminyltransferase 18): Galnt18<tm1b(KOMP)Wtsi>/Galnt18<tm1b(KOMP)Wtsi>
- Gda (guanine deaminase): Gda<tm1a(KOMP)Wtsi>/Gda<tm1a(KOMP)Wtsi>
- Gdap2 (ganglioside-induced differentiation-associated-protein 2): Gdap2<em1(IMPC)Wtsi>/Gdap2<em1(IMPC)Wtsi>
- Gmip (Gem-interacting protein): Gmip<tm1b(KOMP)Wtsi>/Gmip<tm1b(KOMP)Wtsi>
- Hddc2 (HD domain containing 2): Hddc2<em1(IMPC)H>/Hddc2<em1(IMPC)H>
- Hexb (hexosaminidase B): Hexb<tm1b(EUCOMM)Hmgu>/Hexb<tm1b(EUCOMM)Hmgu>
- Irgm1 (immunity-related GTPase family M member 1): Irgm1<em1(IMPC)Wtsi>/Irgm1<em1(IMPC)Wtsi>
- Itch (itchy, E3 ubiquitin protein ligase): Itch<tm1b(EUCOMM)Hmgu>/Itch<tm1b(EUCOMM)Hmgu>
- Izumo1r (IZUMO1 receptor, JUNO): Izumo1r<tm2a(KOMP)Wtsi>/Izumo1r<tm2a(KOMP)Wtsi>
- Jmjd4 (jumonji domain containing 4): Jmjd4<em1(IMPC)Wtsi>/Jmjd4<em1(IMPC)Wtsi>
- Ltap1 (lipid transport auxiliary protein 1): 4933434E20Rik<tm1a(EUCOMM)Wtsi>/4933434E20Rik<+>
- Man2b2 (mannosidase 2, alpha B2): Man2b2<tm1b(KOMP)Wtsi>/Man2b2<tm1b(KOMP)Wtsi>
- Map3k1 (mitogen-activated protein kinase kinase kinase 1): Map3k1<tm1a(KOMP)Wtsi>/Map3k1<+>
- Med23 (mediator complex subunit 23): Med23<em1(IMPC)Wtsi>/Med23<+>
- Micu2 (mitochondrial calcium uptake 2): Micu2<tm1a(EUCOMM)Wtsi>/Micu2<tm1a(EUCOMM)Wtsi>
- Nedd1 (neural precursor cell expressed, developmentally down-regulated gene 1): Nedd1<em1(IMPC)H>/Nedd1<+>
- Nhp2 (NHP2 ribonucleoprotein): Nhp2<tm1a(KOMP)Wtsi>/Nhp2<+>
- P3h2 (prolyl 3-hydroxylase 2): P3h2<em1(IMPC)H>/P3h2<em1(IMPC)H>
- Pam (peptidylglycine alpha-amidating monooxygenase): Pam<em1(IMPC)Hmgu>/Pam<+>
- Pank3 (pantothenate kinase 3): Pank3<tm1b(KOMP)Mbp>/Pank3<tm1b(KOMP)Mbp>
- Pdgfrb (platelet derived growth factor receptor, beta polypeptide): Pdgfrb<tm1b(EUCOMM)Hmgu>/Pdgfrb<+>
- Peds1 (plasmanylethanolamine desaturase 1): Peds1<tm1a(KOMP)Wtsi>/Peds1<tm1a(KOMP)Wtsi>
- Pes1 (pescadillo ribosomal biogenesis factor 1): Pes1<tm1b(EUCOMM)Wtsi>/Pes1<+>
- Pex3 (peroxisomal biogenesis factor 3): Pex3<tm1a(EUCOMM)Wtsi>/Pex3<tm1a(EUCOMM)Wtsi>
- Pfn1 (profilin 1): Pfn1<tm1a(EUCOMM)Wtsi>/Pfn1<+>
- Ppy (pancreatic polypeptide): Ppy<tm1b(KOMP)Wtsi>/Ppy<tm1b(KOMP)Wtsi>
- Prkaa2 (protein kinase, AMP-activated, alpha 2 catalytic subunit): Prkaa2<tm1b(EUCOMM)Hmgu>/Prkaa2<tm1b(EUCOMM)Hmgu>
- Sag (S-antigen, retina and pineal gland (arrestin)): Sag<tm1a(EUCOMM)Wtsi>/Sag<tm1a(EUCOMM)Wtsi>
- Sik3 (SIK family kinase 3): Sik3<tm1a(EUCOMM)Hmgu>/Sik3<tm1a(EUCOMM)Hmgu>
- Slc16a2 (solute carrier family 16 (monocarboxylic acid transporters), member 2): Slc16a2<tm1a(KOMP)Wtsi>/Slc16a2<tm1a(KOMP)Wtsi>
- Slc17a7 (solute carrier family 17 (sodium-dependent inorganic phosphate cotransporter), member 7): Slc17a7<em1(IMPC)H>/Slc17a7<+>
- Slc5a7 (solute carrier family 5 (choline transporter), member 7): Slc5a7<tm1a(KOMP)Wtsi>/Slc5a7<+>
- Slc7a2 (solute carrier family 7 (cationic amino acid transporter, y+ system), member 2): Slc7a2<tm1b(EUCOMM)Hmgu>/Slc7a2<tm1b(EUCOMM)Hmgu>
- Slc7a8 (solute carrier family 7 (cationic amino acid transporter, y+ system), member 8): Slc7a8<tm2b(EUCOMM)Hmgu>/Slc7a8<+>
- Snx8 (sorting nexin 8): Snx8<tm2a(EUCOMM)Hmgu>/Snx8<tm2a(EUCOMM)Hmgu>
- Susd6 (sushi domain containing 6): Susd6<tm1b(KOMP)Wtsi>/Susd6<tm1b(KOMP)Wtsi>
- Syt4 (synaptotagmin IV): Syt4<em2(IMPC)H>/Syt4<em2(IMPC)H>
- Tbc1d22a (TBC1 domain family, member 22a): Tbc1d22a<tm1b(KOMP)Wtsi>/Tbc1d22a<tm1b(KOMP)Wtsi>
- Tex261 (testis expressed gene 261): Tex261<tm1b(EUCOMM)Wtsi>/Tex261<tm1b(EUCOMM)Wtsi>
- Tff1 (trefoil factor 1): Tff1<tm1a(EUCOMM)Wtsi>/Tff1<tm1a(EUCOMM)Wtsi>
- Tmco2 (transmembrane and coiled-coil domains 2): Tmco2<tm1a(KOMP)Wtsi>/Tmco2<tm1a(KOMP)Wtsi>
- Tmem178b (transmembrane protein 178B): Tmem178b<tm1a(KOMP)Wtsi>/Tmem178b<tm1a(KOMP)Wtsi>
- Tmem51 (transmembrane protein 51): Tmem51<tm1b(EUCOMM)Hmgu>/Tmem51<tm1b(EUCOMM)Hmgu>
- Tnip1 (TNFAIP3 interacting protein 1): Tnip1<tm1b(EUCOMM)Hmgu>/Tnip1<tm1b(EUCOMM)Hmgu>
- Usp15 (ubiquitin specific peptidase 15): Usp15<tm1b(EUCOMM)Wtsi>/Usp15<tm1b(EUCOMM)Wtsi>
- Usp21 (ubiquitin specific peptidase 21): Usp21<tm1a(EUCOMM)Wtsi>/Usp21<tm1a(EUCOMM)Wtsi>
- Usp54 (ubiquitin specific peptidase 54): Usp54<tm1b(KOMP)Wtsi>/Usp54<tm1b(KOMP)Wtsi>
- Vgf (VGF nerve growth factor inducible): Vgf<em1(IMPC)H>/Vgf<em1(IMPC)H>
- Vil1 (villin 1): Vil1<em1(IMPC)Wtsi>/Vil1<em1(IMPC)Wtsi>
- Vps13c (vacuolar protein sorting 13C): Vps13c<tm1b(EUCOMM)Hmgu>/Vps13c<tm1b(EUCOMM)Hmgu>
- Wbp2 (WW domain binding protein 2): Wbp2<tm2a(EUCOMM)Wtsi>/Wbp2<tm2a(EUCOMM)Wtsi>
- Wrap53 (WD repeat containing, antisense to Trp53): Wrap53<tm1b(EUCOMM)Wtsi>/Wrap53<+>
- Zmym4 (zinc finger, MYM-type 4): Zmym4<em1(IMPC)Wtsi>/Zmym4<+>
- Zranb2 (zinc finger, RAN-binding domain containing 2): Zranb2<tm1a(EUCOMM)Wtsi>/Zranb2<+>
